GO term: regulation of telomere maintenance via telomerase
Species: Schizosaccharomyces pombe
Database: Gene Ontology annotations
Description: Any process that modulates the frequency, rate or extent of the addition of telomeric repeats by telomerase.
Identifier: GO:0032210
Parent terms: is a regulation of telomere maintenance via telomere lengthening; is a regulation of DNA biosynthetic process
Regulates: regulates telomere maintenance via telomerase
Aspect: biological process
Evidence codes: IBA biological aspect of ancestor

Genes annotated directly (1):
- pot1 (shelterin complex subunit Pot1): involved in, IBA
